# FOXK2

Organism: Homo sapiens
Source: miEAA, NPInter mature

microRNAs (106):
hsa-miR-148b-3p, hsa-miR-138-2-3p, hsa-miR-199a-3p, hsa-miR-200a-5p, hsa-miR-141-3p, hsa-miR-375-3p, hsa-miR-19a-3p, hsa-miR-670-3p, hsa-miR-3118, hsa-miR-2054, hsa-miR-122-3p, hsa-miR-147a, hsa-miR-759, hsa-miR-224-5p, hsa-miR-378b, hsa-miR-629-3p, hsa-miR-330-3p, hsa-miR-134-5p, hsa-miR-520e-3p, hsa-miR-422a, hsa-miR-1260a, hsa-miR-302d-3p, hsa-miR-326, hsa-miR-152-3p, hsa-miR-369-3p,
hsa-miR-877-3p, hsa-miR-378e, hsa-miR-19b-1-5p, hsa-miR-378c, hsa-miR-3065-3p, hsa-miR-380-3p, hsa-miR-379-3p, hsa-miR-3129-5p, hsa-miR-3164, hsa-miR-520c-3p, hsa-miR-519b-3p, hsa-miR-221-3p, hsa-miR-495-3p, hsa-miR-302b-3p, hsa-miR-378a-5p, hsa-miR-33a-3p, hsa-miR-4282, hsa-miR-488-3p, hsa-miR-423-5p, hsa-miR-3167, hsa-miR-4264, hsa-miR-769-3p, hsa-miR-6835-3p, hsa-miR-186-3p, hsa-miR-214-5p,
hsa-miR-365b-3p, hsa-miR-148a-3p, hsa-miR-199b-5p, hsa-miR-187-3p, hsa-miR-409-5p, hsa-miR-1271-3p, hsa-miR-182-3p, hsa-miR-378f, hsa-miR-4311, hsa-miR-411-3p, hsa-miR-372-3p, hsa-miR-494-3p, hsa-miR-3184-3p, hsa-miR-222-3p, hsa-miR-199b-3p, hsa-miR-512-3p, hsa-miR-365a-3p, hsa-miR-595, hsa-miR-491-3p, hsa-miR-19b-2-5p, hsa-miR-5688, hsa-miR-519c-3p, hsa-miR-302c-3p, hsa-miR-378h, hsa-miR-3183,
hsa-miR-208b-3p, hsa-miR-548p, hsa-miR-337-3p, hsa-miR-519a-3p, hsa-miR-219a-5p, hsa-miR-505-3p, hsa-miR-648, hsa-miR-377-3p, hsa-miR-302a-3p, hsa-miR-4303, hsa-miR-606, hsa-miR-670-5p, hsa-miR-520a-3p, hsa-miR-96-5p, hsa-miR-183-3p, hsa-miR-520b-3p, hsa-miR-425-5p, hsa-miR-199a-5p, hsa-miR-520d-3p, hsa-miR-378d, hsa-miR-346, hsa-miR-1260b, hsa-miR-136-3p, hsa-miR-143-3p, hsa-miR-34a-3p,
hsa-miR-1197, hsa-miR-489-3p, hsa-miR-652-3p, hsa-miR-302e, hsa-miR-373-3p, hsa-miR-4307
